Transcription factor: IRF1 (interferon regulatory factor 1)
Species: Homo sapiens
Database: ChEA3 tissue library, upper GI
Content: genes co-expressed with the factor in samples of this tissue

Co-expressed genes (300):
DNAJB4 FOSB PPP1R15A NR2F1 IER2 EGR1 KLF4 TMEM176B MAEL KRT10 NUDT6 DNAJA1 HSPE1 SRSF7 A1BG TCEAL9 FST JUNB DNAJB1 CCN1 SERTAD1 SLC30A4 TCF21 SRGAP2B MRPS24
GSTM5 GSTM3 RPS29 ZFAND2A RARRES2 TRABD2A GLI1 HOXA6 FOS GADD45B KAT6A ZNF688 CA14 TMA16 MINAR2 G0S2 TRA2B RP11-484L7.1 PCDHB1 RPS27 RCN3 RP11-229P13.2 FKBP9P1 BICC1 PPIAL4E
MYLIP CACNA1A CNTLN AC008810.1 AL135745.1 EMP3 PLCE1 GTF2IP13 MXRA5 ZNF557 RPS15A PABPC4L ATAD3C SCYL3 SNAI1 RP11-617J18.1 EIF1 ZNF414 ABCG2 SLC13A5 SIRAL2 BMPR1B RPS13 PMP22 MIMS1
ZNF100 GOLGA8VP FADS3 ZNF26 AC006509.7 RILPL1 MSTN IFI6 NLGN1 MIA2 RPL13A GUCY1B1 RP5-994D16.11 SYT15 ZNF724 LCMT2 REX1BD RIC8B SHOX PYHIN1 NABP1 SLC30A7 EFNA5 PRRG3 ITGAX
MIXL1 NFKBIA BARX1 GPM6A RPL7 RP11-24B13.2 PPARA RP11-93O17.2 KLLN TSPYL2 TPH1 CD226 PPM1N HERPUD1 NOG HPR ZNF397 GPC3 GCNT4 CREB3L1 CARD8 WNT2B SDC3 SLC60A2P1 ZNF268
PCDHGA10 MYOG ELL3 HEPACAM FBN3 BDKRB1 ASB8 CNNM2 AMD1P4 NTNG1 PYDC1 TRIM41 ERCC4 ZNF426 H3P44 SENP5 NEURL2 CTD-2062F14.2 TNFRSF13C TFDP2 SCIN CTA-85E5.6 WIPF3 LRTM1 SPON2
NPM1P40 SLC3A1 SYT14 ARID5B EYA3 TNFAIP6 MTO1 PGBD4 PLEKHA3 CDIN1 RP11-179A10.2 TTC39C PLD5 ZCCHC8 C11orf96 OSBPL6 SLC2A4 LETM2 GDPGP1 FBXL7 RAB34 USP27X RP5-837I24.5 ZNF70 SRGAP1
DDX10 RECK APOOL RPS12 XKR5 RNF122 IFRD1 CEP43 HMGB3P22 SERF1B HS3ST3B1 ZNHIT1 HS3ST1 RPL24 ID3 ARHGEF26 SPATA17 ARID3A SIX3 USP8 RPL37A MRPS23 NR6A1 MIS18A ZNF280B
RP11-79P5.10 HSP90AA1 POLR1F DCD MAFF ZNF302 SLX4IP PLA2G4C MMAB IFITM2 ORC6 GCA ME2 SLC25A45 SRGAP2C PTGIR DKKL1 RIT1 LYG2 PARD6B STX8 RCBTB2 PCNX2 EEF1A1P31 IREB2
DLK1 MLLT3 RP11-154D6.2 CAPRIN2 AC243756.1 ZNF83 EYA1 EMX2 LMOD3 RPL3P4 DNMT3A RBM6 TMEM119 HMGN1P14 TTC28 KCNJ3 MOB3B RP11-543E8.2 CPEB1 HNRNPA1P54 NFKBIZ DMWD SLITRK2 MFAP4 FTLP3
RBM22P2 SINHCAFP3 TENT5A GRIN2A SPATA4 RPL31P47 PLEKHH2 RP11-209M4.1 IFI35 TIMP1 RGS16 ZFHX4 FAM107A GABBR2 RPS28P7 ASB4 RSRC2 MSR1 COMMD6 RP11-325O24.5 PCOLCE GBP1P1 SERPINE2 RP5-928E24.4 RP11-217O12.1
RP11-480O10.2 ROR2 CLDN11 PCDHA5 SENP7 HSPA1B ZCCHC7 FGF8 ZFP36 CTD-2299E8.1 PLEKHA4 RP11-33B1.1 UBE2E3 TMEM106B GMFB FZD2 SRRM1 PMF1 OPRL1 ZNF527 OR9Q1 COL1A1 MRPL48 CHORDC1 RPS16
